OTX1 (orthodenticle homeobox 1)
Homo sapiens, ChEA3 tissue library, cervix

Content: genes co-expressed with the factor in samples of this tissue

Co-expressed genes (300):
HEY2, BARX1, ATP6V0C, AC112497.1, MEF2B, RP11-80H5.5, MIF, ZNF296, EFNA2, B4GALT3, MLF2, RTN4RL2, SOX18, ALG3, ATN1, C6orf136, AC006011.4, CPLX1, RTL8A, GRIN2D, MRPL4, NR1H2, MMP15, NICOL1, NHLH1,
HOXC13, SPATC1L, DDX54, RTN4R, CCDC166, EMC6, KLF18, DLX3, CACNG3, PEMT, ORAI1, METTL26, CCDC116, SAP25, RNF126, CCDC124, ZNF777, ADAMTSL5, RAB5C, CAMSAP3, DRD4, CBFA2T3, RAB40C, ZNF385A, LTBR,
NR2F6, KRTAP5-1, NKX2-8, MRPS34, TLX3, TEAD4, CTXN1, CBX8, CCNO, GADD45GIP1, ISL2, PVRIG2P, WBP2, IQSEC2, MNX1, FAM174C, AC003006.7, CARM1, RNF44, CTU1, NME4, ZNF579, PLPPR2, RPRM, RPL36,
ZG16B, LMAN2, AMHR2, TMEM92, GRINA, PEX14, LYPD3, USP2, ARL8A, IMPDH1, PIERCE1, RP1-4G17.5, CALY, FCHO1, RHOT1P3, BCL9, FBXL16, DLX4, SNCG, NDUFB10, ITPKA, FAM78A, SLC25A6, TUFM, AL034550.1,
SLC25A22, CHERP, POMGNT2, ABCC11, S1PR5, MBD6, ATP5MF-PTCD1, ZNF628, GET3, SETD1A, SDF2L1, RRAS, MAP1S, CHCHD6, RP11-342M3.2, AKT1S1, CDC34, AC068134.10, RPS11, MPV17L2, GDPD3, GFY, MAP2K7, LLNLR-304A6.2, FOXO6,
RTL8C, LRRC26, MCRIP2P1, DMTN, ZIC2, UBQLN4P1, ADM5, RP1-169K13.3, FAM222B, NKX2-1, TESK1, INO80B, CRTC2, FSCN1, PLK1, ZNRF2P1, RP13-128O4.3, TRAP1, CCER2, ENTREP3, LRFN1, TESC, ALKBH7, CLPP, DDA1,
CBX4, HMG20B, KRT83, C19orf53, FAM171A2, ZC3H18, SSTR5, AC009299.5, OAF, HPD, PRICKLE3, AC009065.1, CDR2L, IDH3G, LPAR2, FKBP8, POLRMTP1, CCNP, RAB11B, MRPL41, SOX12, CCDC102A, B4GALT2, TSR3, BPIFB4,
VKORC1, NRGN, CTD-2410N18.5, SLC25A39, MED25, LAGE3, PPIB, GSK3A, EFNA3, CAMK2N2, RTN4RL1, GPX4, DNAAF3, ARHGDIA, PIK3R2, DDX41, TMEM147, CCDC137, NLGN3, SHD, SYT7, PYCR1, TRIP10, RP11-352E6.2, HSPBP1,
RP11-540D14.8, UBE2M, PPM1J, MRPL34, SF3A2, PHF23, USF2, CXXC1, DNAAF5, RP11-474G23.1, INPP5J, MT-ND4, NOC4L, ANKRD13B, SIX2, HECTD3, P2RY11, RP11-174O3.1, AUP1, YIPF2, SBK2, ZNF653, BSG, SCYL1, SAMD10,
DUSP9, RNF220, RP11-977G19.10, AC005077.14, CTC-554D6.1, REEP6, RP11-831H9.11, SPACDR, FAM131C, PFN1, BTBD2, PPP1R14D, DNMT3B, CYB5R3, AMH, BCKDK, IGSF8, SRM, PAK4, AC129492.1, CBX2, WBP1LP2, U2AF2, RHOV, PFDN6,
CCDC169-SOHLH2, DOK4, LHPP, SGTA, WBP11, UBE2O, RRP9, GJD3, MSLNL, ZGLP1, CDC37, NPRL3, BTN1A1, RNASEK, SGCA, RPL18, RP11-618P17.4, TICAM1, DHRSX, MCAT, RPS16, ADIPOR1, CFL1P5, TMUB1, UNC119,
FOXA1, BGLAP, INO80E, PELP1, REPIN1, RP11-5A19.5, TFAP2A, CCDC86, SRIP3, TRIM6-TRIM34, MATK, FXYD5, MRPS12, CLPTM1, TRIR, PCGF2, KCNQ4, POLR2L, SF3B4, C1QL1, TMEM160, RAD23A, MRPL38, MRPL12, RP5-1061H20.3
